abnormal podocyte foot process morphology
Mus musculus, Mouse Genome Informatics, Mammalian Phenotype annotations of single-gene genotypes

any structural anomaly of the footlike extension of podocytes that interdigitate with one another to form the walls of the glomerular capillaries

Identifier: MP:0008059
Synonyms: abnormal podocyte footplate morphology; abnormal podocyte pedicel morphology
Parent terms: is a abnormal podocyte morphology
Child terms with annotated genes: absent podocyte foot process (7); fused podocyte foot processes (10); podocyte foot process effacement (39)

Genes whose perturbation gives this phenotype (20):
- Arfip2 (ARF interacting protein 2): Arfip2<tm1d(EUCOMM)Wtsi>/Arfip2<tm1d(EUCOMM)Wtsi> PMID:38247505
- Clic5 (chloride intracellular channel 5): Clic5<jbg>/Clic5<jbg> PMID:20335315
- Col4a1 (collagen, type IV, alpha 1): Col4a1<tm1.1Ics>/Col4a1<+> PMID:26260163
- Col4a3 (collagen, type IV, alpha 3): Col4a3<tm1Jhm>/Col4a3<tm1Jhm> PMID:24262794
- Col4a4 (collagen, type IV, alpha 4): Col4a4<m1H>/Col4a4<m1H> PMID:31892712
- Crim1 (cysteine rich transmembrane BMP regulator 1): Crim1<Gt(KST264)Byg>/Crim1<Gt(KST264)Byg> PMID:17460146
- Fbln1 (fibulin 1): Fbln1<tm1Tmpl>/Fbln1<tm1Tmpl> PMID:11564885
- Kirrel1 (kirre like nephrin family adhesion molecule 1): Kirrel1<tm1.2Geno>/Kirrel1<tm1.2Geno> PMID:27430022
- Lmx1b (LIM homeobox transcription factor 1 beta): Lmx1b<tm1Rjo>/Lmx1b<tm1Rjo> PMID:11956244
- Mafb (MAF bZIP transcription factor B): Mafb<em1Hts>/Mafb<em1Hts> PMID:29779709
- Magi2 (membrane associated guanylate kinase, WW and PDZ domain containing 2): Magi2<tm1.1Knis>/Magi2<tm1.1Knis> PMID:25108225
- Myo1e (myosin IE): Myo1e<tm1.1Flv>/Myo1e<tm1.1Flv> PMID:19005011; Myo1e<tm1.1Flv>/Myo1e<tm1.1Flv> PMID:22811491
- Nphs1 (nephrosis 1, nephrin): Nphs1<Gt(pT1Betageo)1Ruiz>/Nphs1<Gt(pT1Betageo)1Ruiz> PMID:12039988; Nphs1<tm1Ktry>/Nphs1<tm1Ktry> PMID:11136707; Nphs1<tm1.1Tbh>/Nphs1<tm1.1Tbh> PMID:27430022
- Nphs2 (nephrosis 2, podocin): Nphs2<tm1Antc>/Nphs2<tm1Antc> PMID:14701729
- Pex13 (peroxisomal biogenesis factor 13): Pex13<tm1.1Crne>/Pex13<tm1.1Crne> PMID:12897163
- Ptpro (protein tyrosine phosphatase receptor type O): Ptpro<tm1Wig>/Ptpro<tm1Wig> PMID:11086029
- Rhpn1 (rhophilin, Rho GTPase binding protein 1): Rhpn1<tm1Ktry>/Rhpn1<tm1Ktry> PMID:25071083
- Stox1 (storkhead box 1): Stox1<tm1Rkl>/Stox1<tm1Rkl> PMID:33301424
- Tal1 (T cell acute lymphocytic leukemia 1): Tal1<Hpt>/Tal1<+> PMID:1836514
- Tcf21 (transcription factor 21): Tcf21<tm1Jrt>/Tcf21<tm1Jrt> PMID:10572052

Further genes annotated to more specific terms (36):
Actn4, Adipoq, Ampd2, Bbs10, Bcl2, Cd151, Clec2h, Col17a1, Col18a1, Col4a5, Fas, Fat1, Foxc2, Gdnf, Gne, Gprc5a, Grm1, Gstk1, Gt(ROSA)26Sor, Hprt1, Itga1, Itga3, Itsn2, Lamb2, Mpv17,
Myh9, Myo9a, Pdss2, Pik3c2a, Podxl, Rrm2b, Sgpl1, Tnfaip2, urehr1, Wt1, Wtip
